Cell type: Progenitor cell, Muscle
Species: Mus musculus
Database: CellMarker 2.0
Papers: First intron of nestin gene regulates its expression during C2C12 myoblast differentiation. Acta biochimica et biophysica Sinica 2008 (PMID 18535751) | Smooth muscle progenitor cells involved in the development of airway remodeling in a murine model of asthma. Asian Pacific journal of allergy and immunology 2014 (PMID 25268337) | Direct Reprogramming of Mouse Fibroblasts into Functional Skeletal Muscle Progenitors. Stem cell reports 2018 (PMID 29742392)
Tissue: Muscle
Condition: normal

Marker genes (5):
- Cd34 (CD34 antigen): experiment (PMID 25268337)
- Myf5 (myogenic factor 5): experiment (PMID 29742392)
- Nestin: experiment (PMID 18535751)
- Pax7 (paired box 7): experiment (PMID 29742392)
- SM-MHC: experiment (PMID 25268337)
